Organism: Sus scrofa
Source: Gene Ontology annotations
Aspect: biological process
Evidence codes: IEA electronic annotation; ISS sequence or structural similarity

Genes annotated directly (1):
- SCT (secretin): involved in, ISS; IEA

GO term: diet induced thermogenesis
The process that results in increased metabolic rate in tissues of an organism. It is triggered by the detection of dietary excess. This process is achieved via signaling in the sympathetic nervous system.
Identifier: GO:0002024
Parent terms: is a adaptive thermogenesis; part of response to dietary excess
